# ZNF189 (zinc finger protein 189)

Organism: Homo sapiens
Source: ChEA3 tissue library, skin
Content: genes co-expressed with the factor in samples of this tissue

Co-expressed genes (300):
RP11-384B12.2, CTD-2033A16.2, RP11-587P21.1, RP11-221H10.1, RP3-481F12.1, RP11-526K21.2, CASP9, RP11-686D22.7, NDUFB4P1, RP13-685P2.8, WNK4, POMGNT2, FYTTD1, HMGN2P34, RP11-123K3.4, RP11-5N19.3, CSTF1, RP11-74D7.1, CYB5R5, TMCO4, C18orf54, ZNF7, TTK, RPL39P40, POLE3,
C17orf107, PELO, RP11-956A19.1, FANCF, RP11-177N22.2, FAM13B, PIGC, RP11-395L14.17, RP11-58A11.2, TRIM32, NUP58, ZNF433, AC136352.3, EDRF1, CYB5AP4, GTPBP4, SLC35B1, HMGN1P3, RP11-330M2.3, AC007040.11, LRP5L, ITGB1BP2, NANP, ZNF569, GAPDHP26,
AC002486.2, ZNF559-ZNF177, PNRC2P1, OR9I1, MAP6D1, RPL12P5, CNN3P1, COX11P1, MPPE1P1, RC3H2, FAN1, LARS1, CPLANE1, WARS1P1, MRPS9, MPHOSPH10, ARRDC5, SRIP2, ADH5P3, OR2B2, RINT1, RP11-291O7.1, ARGFXP2, SSX3, MOCS1P1,
ZNF718, PRR13P7, RP11-477J21.2, AMY2B, STK3, SMIM10L1, RP11-326K13.2, SLC4A7, ZHX1-C8orf76, UBE2W, SOX30, NFU1P2, KCNJ14, AL513412.1, PRR14L, MED28, NUP98, WWP2, CNST, TAS2R31, ZNF211, RP3-461P17.6, ERV3-1, PPM1A, RP11-210K20.6,
CCDC77, SMAD5, ZNF655, PTAR1, C3orf38, NKAPD1, RPL35AP3, FKTN, RP11-91P24.1, NIFKP1, RP11-629B11.4, ZNF84, NR2F2, RP11-15E18.5, RANP3, AC009245.3, FAM168B, AC007395.4, FNDC3A, NIP7, RP3-419C19.2, RP11-481A20.10, HNRNPA1P61, TASOR2, RP5-1136G2.1,
PHF3, COX6CP3, WI2-89927D4.1, SF3B1, RP11-544O24.2, CTD-2027I19.2, TDG, GNRHR, VEGFC, AC005077.8, MRPL2P1, GOPC, TSPYL6, EIF3E, C1QTNF2, LTN1, CEP170, DDX31, RIC1, ABBA01000934.1, FBXO30, TMX2, CTB-187L3.1, SPAG9, SKP1P3,
AKAP19, CYP2F2P, RP11-1082I11.2, KIDINS220, SLMAP, BIRC2, RB1CC1, AC008264.4, SMG1P7, TRAPPC11, FYRD1, SHPRH, NBPF1, E2F6, DDX56, CTD-2583A14.11, ZNF808, ARMC8P1, UBE3A, NAT9, PPP2R5A, SMCHD1, RP3-354N19.3, FNTA, ANAPC1,
TMIE, DELE1, SH2B3, FGD4, SLC26A10P, HMGB1P3, LONP2, ARHGAP5, CYRIB, KBTBD3, ANO6, DIS3, RLIM, APLF, RMND5B, LRP6, LRPPRC, RAB26, DGCR8, NACA2, LARP4B, ACP4, RP11-454H13.1, XRRA1, MCM3AP,
CEP192, TOP3B, GTF3C4, ZNF263, AC016894.1, PDS5A, STARD6, BOD1L1, SLC2A3P4, SNX13, XPO1, TBK1, DDX6, DYNC2H1, USP24, RBM27, ERCC6L2, ZFR, DMTF1, LCORL, CBX3P5, MIPEPP1, CEND1, RLF, RBM12,
SLC25A14P1, ZNF625-ZNF20, TAS2R5, TMEM214, MSH6, RP11-307E17.9, NBAS, BTF3P5, PIK3R4, PROK1, SMG1P2, AGPS, UBE2V1P8, RIF1, RP5-966M1.4, NDUFAF4P4, BIRC6, MRPS30, SMC5, CAND1, BUD31P2, AHCTF1, RANBP2, HSPD1P11, UBR5,
ANKRD50, RP11-445J14.1, ZNF615, ADGRA3, RASSF8, LGR4, SECISBP2L, DHX36, NUFIP2, ARFGEF2, CEP350, RAPGEF6, ZDBF2, DCLK3, ALKBH8, SETD5, MON2, PSMD6, GSTM5P1, CDC42P4, DENND4C, RPS2P2, TRIP12, VCPIP1, RP11-508N12.3,
CCDC200, SNAP23P1, AHNAK, RP11-3K24.3, OR7E21P, PIK3C2A, TNPO1, PLEKHB2, HDDC2, ZBTB37, PPP1R8P1, RP11-453D16.2, KRR1, NF1, SDHAP1, ACTR1B, CTB-14A14.2, TAS2R3, CDC40, RPS26P21, NBPF11, RP11-337A23.5, RPL23AP30, ADAM17, CCNT2
